# PLK4

Organism: Homo sapiens
Source: Harmonizome dataset PhosphoSitePlus Substrates of Kinases
Set type: kinase
Association: substrate-kinase associations from low-throughput or high-throughput phosphoproteomics data
Measurement: association by data aggregation

polo-like kinase 4. This gene encodes a member of the polo family of serine/threonine protein kinases. The protein localizes to centrioles, complex microtubule-based structures found in centrosomes, and regulates centriole duplication during the cell cycle. Three alternatively spliced transcript variants that encode different protein isoforms have been found for this gene. [provided by RefSeq, Jun 2010] (NCBI Entrez Gene Database, 10733)

Genes (4):
PLK4, CPAP, FBXW5, HAND1

Link: http://www.ncbi.nlm.nih.gov/gene/10733
